# iron-sulfur cluster biosynthesis

Organism: Saccharomyces cerevisiae
Source: YeastCyc, ConsensusPathDB

Genes (6):
- ISU1 (iron-binding protein ISU1)
- ISU2 (putative iron-binding protein ISU2)
- JAC1 (J-type chaperone JAC1)
- NFS1 (cysteine desulfurase)
- SSQ1 (Hsp70 family ATPase SSQ1)
- YFH1 (ferroxidase)
